Organism: Homo sapiens
Source: Gene Ontology annotations
Aspect: biological process
Evidence codes: IBA biological aspect of ancestor; IDA direct assay; IGI genetic interaction

Genes annotated directly (1):
- RFT1: involved in, IGI with UniProtKB:P38206 PMID:18313027; IDA PMID:38886340; IBA

GO term: glycolipid translocation
The translocation, or flipping, of glycolipid molecules from one monolayer of a membrane bilayer to the opposite monolayer.
Identifier: GO:0034203
Parent terms: is a lipid translocation; is a glycolipid transport
